HOXC12 (homeobox C12)
Homo sapiens, ChEA3 tissue library, cervix

Content: genes co-expressed with the factor in samples of this tissue

Co-expressed genes (300):
KRT18P2, NPM1P42, LDHAP3, KRT8P7, LDHAP7, CCT5P2, MYH8, KRT8P36, RPSAP63, RPL7AP26, HSP90AA6P, RP11-34P1.2, KRT18P40, FGG, RP4-725G10.3, KRT18P10, HNRNPA1P60, KRT18P41, RPS3AP40, EEF1A1P36, KRT8P49, HNRNPA1P23, ASS1P11, SUCLA2P1, HNRNPA1P69,
PFN1P1, KRT8P45, KRT18P65, XRCC6P4, MT-CO1, AC021016.7, EEF1A1P32, RPSAP49, EEF1GP1, ACTBP9, KRT18P23, HNRNPA1P20, PA2G4P2, KRT8P48, RPSAP54, MEGF9, ASS1P9, KRT8P8, RPSAP7, CTD-2267D19.4, RP11-589F5.4, RP11-133N21.7, RBP4, NPM1P32, HNRNPA1P11,
RP11-382M14.1, KRT8P41, KRT18P1, EEF1A1P14, KRT18P16, PPIAP31, BASP1, MTND6P22, MAOB, ALG1L5P, GAPDHP40, EIF4A1P9, EEF1A1P12, RPSAP53, RP11-183G22.1, RP11-267D19.2, PKMP1, GPX1P2, RP11-219G10.1, FTH1P7, TUBBP2, KRT18P11, KRT8P20, RPSAP17, BST2,
RPSAP29, GAPDHP74, PPIAP14, HSPD1P10, NPM1P51, GAPDHP73, CT45A1, HSPA8P11, AKR1B1, KRT18P38, ACTBP6, NPM1P8, KRT8P31, PKMP5, ASS1P6, YBX1P6, PKMP4, RPSAP32, GAPDHP66, RPSAP66, KRT8P32, PGK1P2, RP4-595K12.1, PPIAP33, RP11-545M17.3,
RPL5P32, RP5-1106E3.1, EIF5AP2, RPL29P12, GAPDHP58, RP11-104D3.2, KRT8P17, SETP3, HNRNPA1P44, RPSAP39, EEF1A1P38, NPM1P2, RPL7AP4, RPS15AP38, CCDC34, NDUFS6, SLC25A5P1, FGB, GAPDHP63, KRT8P13, RP11-293I14.2, RP11-336N8.2, CTB-147C22.3, GAPDHP1, KRT8P23,
RPSAP25, AC097713.5, RP5-860F19.8, RP11-728C8.1, HNRNPA1P46, KRT18P20, NPM1P35, HNRNPA1P47, METTL13, NPM1P11, AHRR, BEX3, PHETA2, EIF4A1P5, EIF4BP8, RP11-9L18.2, FTH1P21, AC104534.3, RP11-42D20.1, KRT18P28, PPIC, RP11-12M9.3, MTND4P24, HNRNPA1P55, HSPB8,
MTCO1P42, RPL5P3, RP11-815J4.7, RP11-372E1.1, HNRNPA1P38, CCT6P2, ACTBP2, KRT18P24, PSMC3, MTCO3P22, RPS17P8, FGA, CCT5, SP8, HNRNPA1P27, EEF1A1P29, STIP1P3, MEIS3P1, HSP90B3P, KRT18P27, UQCRFS1P1, PPIAP19, PPIAP1, MAGEA1, HNRNPA1P42,
HHIPL2, RPL23AP78, KRT8P14, ACTA1, KRT18P8, FTH1P8, HNRNPA1P12, MYO5BP2, CCT3, STIP1, RPL8, RPSAP61, RP11-234B24.6, LLFOS-48D6.2, RP11-278L15.6, HNRNPA3P12, GALNT1, RP11-317N8.4, FTH1P23, RPL4P1, LA16C-3G11.7, GAPDHP65, EMC7, ACP2, PGK2,
NPM1P25, PRAME, RPSAP31, TSPAN12, HNRNPF, RPSAP55, RPL23AP57, RP11-627K11.1, RP11-815N9.2, RP11-50D9.1, RPL9P31, DACT2, MT-CO2, HNRNPCP3, PARP1P1, LHX9, EEF1A1P33, CATSPER3, AC006538.4, NPM1P6, RP11-575C1.1, ECHS1, KRT18P64, EEF1B2P4, GAPDHP71,
MEIS3P2, KRT18P25, NPM1P18, NME2P1, GPS2P1, SLC25A5P3, CMBL, KRT18P39, CALCR, HMGN5, RPSAP2, C20orf141, ACTBP8, CCT5P1, TKT, CAP2, HNRNPA1P67, RP11-69M1.4, XRCC6P2, HNRNPA1P30, RPL7AP14, RPSAP11, RP11-745A24.2, KRT8P35, CTD-2054N24.1,
HSPA8P7, PEDS1-UBE2V1, NDUFB9P2, NPM1P36, ATP5IF1, GOT2P3, GLRXP3, HNRNPAB, HNRNPA1P22, RPL7AP8, PPIAP15, SCCPDH, AIFM1, MANF, HNRNPUL2-BSCL2, HNRNPA1P64, AC007325.3, AC023491.1, SSNA1, RP11-439L8.2, MT-ATP6, KRT18P68, PUF60, FKBP2, RP11-459A10.1,
ASS1P7, GOLPH3, HPDL, PNKD, PTMS, CYC1, HNRNPA1P56, RP11-393N4.2, RPSAP45, EEF1A1P28, HAUS6P3, RP11-244F12.1, G6PD, SIGMAR1, PPIAP7, GAPDHP69, SPATA31F1, KRT18P9, FAM50B, CTD-2325A15.3, HIRA, SNX19P3, MTCH2, TYMS, LSM4
